Organism: Danio rerio
Source: Alliance of Genome Resources disease annotations
Evidence codes: IEA electronic annotation

Associated genes (2):
- kif1ab (kinesin family member 1Ab): implicated via orthology, IEA based on KIF1A (Hsa)
- kif1aa (kinesin family member 1Aa): implicated via orthology, IEA based on KIF1A (Hsa)

Disease: NESCAV syndrome
An autosomal dominant intellectual developmental disorder that has material basis in an autosomal dominant mutation of the KIF1A gene on chromosome 2q37.3.
Identifier: DOID:0070039
Synonyms: autosomal dominant intellectual disability 9; autosomal dominant mental retardation 9; autosomal dominant non-syndromic intellectual disability 9; MRD9; NESCAVS; neurodegeneration and spasticity with or without cerebellar atrophy or cortical visual impairment
Parent terms: is a autosomal dominant intellectual developmental disorder
